Organism: Mus musculus
Source: Alliance of Genome Resources curated wild-type expression
Aspect: anatomical structure

Genes expressed here (21):
- Adcyap1r1 (adenylate cyclase activating polypeptide 1 receptor 1): (TS17, RNA in situ) PMID:9729410; (TS19, RNA in situ) PMID:9729410
- App (amyloid beta precursor protein): (TS17, immunohistochemistry) PMID:8207383
- Arid3b (AT-rich interaction domain 3B): (TS20, RNA in situ) PMID:39479525
- Epas1 (endothelial PAS domain protein 1): (TS17, immunohistochemistry) PMID:12606578
- Ffar3 (free fatty acid receptor 3): (TS27, RNA in situ) PMID:21518883
- Gap43 (growth associated protein 43): (TS23, immunohistochemistry) PMID:12106019; (TS17, immunohistochemistry) PMID:12106019; 10 more
- Gfap (glial fibrillary acidic protein): (TS28, immunohistochemistry) PMID:7546735
- Hand2 (heart and neural crest derivatives expressed 2): (TS17, knock-in reporter) PMID:38703044
- Ngfr (nerve growth factor receptor (TNFR superfamily, member 16)): (TS17, RNA in situ) PMID:30524266
- P2rx3 (purinergic receptor P2X, ligand-gated ion channel, 3): (TS22, immunohistochemistry) PMID:12351197; (TS17, immunohistochemistry) PMID:12351197
- Pax3 (paired box 3): (TS28, RNA in situ) PMID:7546735
- Prox1 (prospero homeobox 1): (TS17, knock-in reporter) PMID:11927535
- Ret (ret proto-oncogene): (TS19, RNA in situ) PMID:12759189; (TS20, RNA in situ) PMID:12759189
- Snca (synuclein, alpha): (TS23, immunohistochemistry) PMID:20079841
- Sox11 (SRY (sex determining region Y)-box 11): (TS21, RNA in situ) PMID:9337129
- Sox4 (SRY (sex determining region Y)-box 4): (TS21, RNA in situ) PMID:8614465
- Sox8 (SRY (sex determining region Y)-box 8): (TS17, knock-in reporter) PMID:11564878
- Srf (serum response factor): (TS19, RNA in situ) PMID:9218459
- Th (tyrosine hydroxylase): (TS27, immunohistochemistry) PMID:21518883
- Tlx2 (T cell leukemia, homeobox 2): (TS17, RNA in situ) PMID:9738002
- Ywhah (tyrosine 3-monooxygenase/tryptophan 5-monooxygenase activation protein, eta polypeptide): (TS17, RNA in situ) PMID:9738002

Structure: sympathetic nerve trunk
Identifier: EMAPA:35845
Parent terms: is a peripheral nerve trunk; part of sympathetic nervous system
